Organism: Homo sapiens
Source: miEAA, NPInter mature

microRNAs (1):
- hsa-miR-142-3p

microRNA set: ROCK2
